Organism: Gallus gallus
Source: Gene Ontology annotations
Aspect: biological process
Evidence codes: IEA electronic annotation

Genes annotated directly (2):
- WDR62 (WD repeat domain 62): involved in, IEA
- ARG2 (arginase 2): involved in, IEA

GO term: negative regulation of defense response to bacterium
Any process that stops, prevents or reduces the frequency, rate or extent of defense response to bacterium.
Identifier: GO:1900425
Synonyms: down regulation of defence response to bacteria; down regulation of defence response to bacterium; down regulation of defense response to bacteria; down regulation of defense response to bacterium; down-regulation of defence response to bacteria; down-regulation of defence response to bacterium
Parent terms: is a negative regulation of response to biotic stimulus; is a negative regulation of defense response; is a negative regulation of response to external stimulus; is a regulation of defense response to bacterium
Regulates: negatively regulates defense response to bacterium
